Organism: Homo sapiens
Source: GenCC gene-disease validity submissions

Genes (3):
- APC2 (APC regulator of Wnt signaling pathway 2): strong (autosomal recessive, ClinGen) PMID:19759310 PMID:22573669
- DCX (doublecortin): definitive (x-linked, ClinGen) PMID:158509 PMID:14625554; strong (x-linked, PanelApp Australia) PMID:9489699 PMID:10915612
- TUBG1 (tubulin gamma 1): definitive (autosomal dominant, ClinGen) PMID:21993292 PMID:23603762

Disease: lissencephaly spectrum disorders
Identifier: MONDO:0018838
